POU2AF1 (POU class 2 homeobox associating factor 1)
Homo sapiens, ChEA3 tissue library, lymphatic

Content: genes co-expressed with the factor in samples of this tissue

Co-expressed genes (300):
POU2F2, CD37, CD22, PAX5, HLA-DOA, BTN2A2, KCNC3, CD19, WDFY4, FCHSD2, RABEP2, PRAG1, MS4A1, HLA-DQA1, BLK, CPNE5, HLA-DMB, TBC1D27P, MICAL3, SYK, RP11-330H6.5, BTBD6P1, MGAT3, CD74, CD180,
SEL1L3, ST6GAL1, CYB561A3, SPIB, HLA-DQB1, BLNK, TNFRSF13B, LPAR5, TFEB, NIBAN3, GGA2, FGD2, SYVN1, CIITA, STAT6, CSK, SLC12A3, PARP15, GEN1, HLA-DPB1, PIK3C2B, IFNLR1, CD79A, FMNL3, ATP2A3,
STX7, PRKD2, TRAK1, CBLN3, TCF3, TMEM131, FCRL1, RP11-1212A22.7, CD40, SLC2A11, NPAP1P6, HLA-DRA, FBXO41, TNK2, MAP3K14, TNFRSF13C, FCRL5, OGG1, SHISA8, CTC-281F24.3, ORAI2, DENND4B, LENG8, ZC3H12D, ICOSLG,
BCAS4, QSOX2, BTK, ZMIZ2, IRF8, FAM53B, PPM1K, PLXNA3, PTPN1, HLA-DOB, NAPSB, RAPGEF1, GRAPL, IKZF3, CLEC17A, NSUN5P1, MARCHF1, SIDT2, LAPTM5, NPIPB11, TBC1D22A, SIPA1L3, SRRM2, IQSEC1, HVCN1,
BTLA, FBXO46, TLE3, JADE3, TMEM268, TLR10, RFTN1, NCF1B, ZNF789, RP11-815I9.3, NCF1, C15orf40, ELL3, BANK1, KDM4B, INPP5D, CD72, RHBDF2, SLC15A4, KLHL6, DOK3, AMPD3, TLR7, JADE2, SYMPK,
CARMIL2, LYL1, HLA-DMA, LINGO3, DBNL, SP140, KCNN4, SEMA7A, COL19A1, ITPR1, IGLL5, ZNF860, ADAM28, POLR2J3, TLR6, LARGE2, HIVEP3, DOT1L, CLIP2, TSPAN33, CYBC1, LILRB1, RP11-192H23.4, ARID1B, KRTAP4-16,
DGKG, ANGPTL6, MCOLN2, XKRX, VOPP1, FP325331.1, ITSN2, PRR12, CNR2, PLD4, TRIM38, ZNF580, CTA-150C2.20, RPL9P33, NPIPB4, IRF4, CLECL1, ARHGEF2, POLM, KDM2B, BCL11A, FAM186B, MSH5, TEP1, CARD11,
PLEKHG7, MS4A14, BRD4, DENND3, SPDYE16, OR6S1, DEPDC5, PMS2P3, RP11-564A8.4, FCRLA, PRDM15, AC006987.6, FBXW7, SPATC1, TMEM154, LRCH3, ZBTB12, BHLHE41, WNT10A, OR2T35, GRK3, PARVG, CCDC88B, VHL, PTPN6,
ZNF594, RAB30, ANKRD13A, KCNH8, RUNDC1, E2F5, PRCD, ZRSR2P1, EHD3, ARL11, MKNK2, CAPN14, NPAP1P4, FSCN2, SWAP70, BMP2K, STRADA, PPP1R3E, RCSD1, VAV2, RPL41P2, NAPSA, TTC21A, NUP210, RBM6,
SLC38A9, FBRS, LIMK1, SNX29P1, KCNAB3, FAM30C, ZNF107, LRRC18, RUBCNL, HCG4P11, PNPLA7, METTL21A, ANKMY1, SNX29, CTD-2509G16.3, ZC3H4, DGKD, ZNF395, SYNGR1, MYO9B, SPDYE10, SOWAHD, KMT2D, RNASET2, ZNF318,
ZNF418, MS4A4E, FTOP1, USP6NL, TSPYL6, PLCXD1, PTBP1P, SBF1, AIM2, NPIPB5, FCGR2B, SNX22, CD79B, IL4R, TTLL3, SLC4A5, ANKLE1, CRB2, SLC12A9, RAB11FIP4, YES1P1, UNC93B1, ZNF814, MARF1, ZNF587,
TRAF3, PMS2CL, GRB2, NPM1P25, SLC9A7, SLC25A19, HLA-DRB1, BLOC1S6, SNX8, ZNF783, FFAR1, ANKRD33B, LPIN1, SLC15A2, LYN, PCSK7, ANKRD11, OGA, CARNS1, HPS4, CTB-133G6.1, TLR9, RECQL5, AD000091.3, RP11-12J10.3
